Disease: Periorbital Headache
Species: Homo sapiens
Database: DisGeNET, curated associations
UMLS: C0751187
Class: Sign or Symptom

Associated genes (5):
- CSF3 (colony stimulating factor 3): score 0.30; CTD; 1 papers
- GNRH1 (gonadotropin releasing hormone 1): score 0.30; CTD; 1 papers
- IFNA2 (interferon alpha 2): score 0.30; CTD; 1 papers
- IL6 (interleukin 6): score 0.30; CTD; 1 papers
- OXT (oxytocin/neurophysin I prepropeptide): score 0.30; CTD; 1 papers
